# Fracture of upper limb

Organism: Homo sapiens
Source: Enrichr library PheWeb 2019
Set type: genes mapped to variants associated with a trait
Resource: http://pheweb.sph.umich.edu/

Genes (31):
ADARB2, C6, CCDC102B, CLCN1, EEF2KMT, FAM50B, FAT3, FBXO45, FHIT, GBE1, GSTM1, GSTM2, GTSCR1, IRX5, LARP4B, LRRC38, LRRC49, NALF1, NFKBIZ, NRROS, ONECUT2, PGM2, QKI, RDH8, RP11-613M10.9,
RPL3L, SHB, SLC22A16, SLIT2, TNC, TRPM3
